Organism: Rattus norvegicus
Source: miEAA, GO Annotations indirect mature

microRNAs (1):
- rno-let-7d-5p

microRNA set: Golgi lumen (GO:0005796)
